negative regulation of dendritic cell dendrite assembly
Mus musculus, Gene Ontology annotations

Any process that stops, prevents or reduces the frequency, rate or extent of dendritic cell dendrite assembly.

Identifier: GO:2000548
Parent terms: is a negative regulation of plasma membrane bounded cell projection assembly; is a regulation of dendritic cell dendrite assembly
Regulates: negatively regulates dendritic cell dendrite assembly
Aspect: biological process
Evidence codes: IDA direct assay

Genes annotated directly (1):
- Ccl21a (C-C motif chemokine ligand 21 (serine)): involved in, IDA PMID:12200351
